Organism: Homo sapiens
Source: miEAA, NPInter precursor

microRNAs (2):
- hsa-mir-148a
- hsa-mir-148b

microRNA set: CNIH4
